Pathway: Regulation of NF-kappa B signaling
Species: Rattus norvegicus
Database: Reactome, Enrichment Map gene sets
Identifier: R-RNO-9758274.1
Note: members projected from human orthologs

Genes (16):
Casp8, Chuk, Ikbkb, Ikbkg, Lrrc14, N4bp1, Nlrc5, Nlrx1, Rps27a, Traf2, Traf6, Ubb, Ubbl1, Ubc, Usp14, Usp18
